cranial skeletal system development (GO:1904888)
Mus musculus, miEAA, GO Annotations indirect mature

microRNAs (63):
mmu-miR-1199-5p, mmu-miR-3061-3p, mmu-miR-92a-3p, mmu-miR-694, mmu-miR-466l-5p, mmu-miR-10b-5p, mmu-miR-1953, mmu-miR-384-3p, mmu-miR-3074-2-3p, mmu-miR-466i-5p, mmu-miR-185-5p, mmu-miR-9-5p, mmu-miR-31-5p, mmu-miR-1192, mmu-miR-124-3p, mmu-miR-335-3p, mmu-miR-669e-5p, mmu-miR-297c-5p, mmu-miR-450b-3p, mmu-miR-324-3p, mmu-miR-20a-5p, mmu-miR-141-3p, mmu-miR-2136, mmu-miR-10a-5p, mmu-miR-23b-3p,
mmu-miR-298-5p, mmu-miR-199a-5p, mmu-miR-343, mmu-miR-122-5p, mmu-miR-680, mmu-miR-706, mmu-miR-3082-5p, mmu-miR-182-5p, mmu-miR-200c-3p, mmu-miR-190a-5p, mmu-miR-466d-5p, mmu-miR-1191a, mmu-miR-1933-3p, mmu-miR-149-5p, mmu-miR-200a-3p, mmu-miR-297b-5p, mmu-miR-1948-3p, mmu-miR-3057-3p, mmu-miR-466k, mmu-miR-495-3p, mmu-miR-3100-5p, mmu-miR-297a-5p, mmu-miR-677-5p, mmu-miR-136-5p, mmu-miR-5113,
mmu-miR-203-5p, mmu-miR-26a-5p, mmu-miR-431-5p, mmu-miR-145a-5p, mmu-miR-23a-3p, mmu-miR-434-3p, mmu-miR-690, mmu-miR-15a-5p, mmu-miR-3090-3p, mmu-miR-24-3p, mmu-miR-425-5p, mmu-miR-181a-5p, mmu-miR-203-3p
